Disease: mesangial proliferative glomerulonephritis
Species: Saccharomyces cerevisiae S288C
Database: Alliance of Genome Resources disease annotations
Description: Inflammation of the renal glomeruli characterized histologically by proliferation of MESANGIAL CELLS and increase in the MESANGIAL EXTRACELLULAR MATRIX.
Identifier: DOID:4783
Synonyms: mesangioproliferative glomerulonephritis
Parent terms: is a glomerulonephritis
Child terms with annotated genes: Chronic Mesangial Proliferative Glomerulonephritis (1)
Evidence codes: IEA electronic annotation

Associated genes (1):
- LTE1 (mitotic regulator LTE1): marker via orthology, IEA based on Rapgef1 (Rno)

Further genes annotated to more specific terms (1):
- CDC28 (cyclin-dependent serine/threonine-protein kinase CDC28)
